Relations of Homo sapiens GTF2H5 in curated interaction databases, through Pathway Commons

GTF2H5 interacts with AGR2 (IntAct) [PMID 32296183]; ANKRD29 (IntAct/BioGRID) [PMID 32296183]; CCNH (IntAct/BioGRID) [PMID 26340423, 26496610, 33707221]; CDC7 (BioGRID) [PMID 35271311]; CDCA3 (IntAct/BioGRID) [PMID 26496610]; CDK7 (IntAct/BioGRID) [PMID 15220921, 23602568, 26340423, 26496610, 29568061, 32707033 and 3 more]; CETN2 (BioGRID) [PMID 35271311]; DDIT4L (IntAct) [PMID 32296183]; ERCC2 (IntAct/DIP/BioGRID) [PMID 19172752, 26340423, 26496610, 27193682, 33707221]; ERCC3 (IntAct/DIP/BioGRID) [PMID 15220921, 16669699, 19172752, 24981860, 26340423, 26496610 and 4 more]; ERCC5 (IntAct/BioGRID) [PMID 26496610]; GNAS (BioGRID) [PMID 24981860]; GSC2 (IntAct/BioGRID) [PMID 32296183]; GTF2A1 (IntAct/DIP) [PMID 27193682, 33707221]; GTF2A2 (IntAct/DIP) [PMID 27193682, 33707221]; GTF2B (IntAct/DIP) [PMID 27193682, 33707221]; GTF2E1 (IntAct/DIP/BioGRID) [PMID 25492609, 27193682, 33707221]; GTF2E2 (IntAct/DIP) [PMID 27193682, 33707221]; GTF2F1 (IntAct/DIP/BioGRID) [PMID 24981860, 27193682, 33707221]; GTF2F2 (IntAct/DIP) [PMID 27193682, 33707221]; GTF2H1 (IntAct/DIP/BioGRID) [PMID 19172752, 24981860, 26340423, 26496610, 28514442, 33707221 and 1 more]; GTF2H2 (IntAct/DIP/BioGRID) [PMID 11062469, 15220921, 16669699, 19172752, 24981860, 26340423 and 5 more]; GTF2H2C (IntAct/BioGRID) [PMID 24981860, 28514442, 33961781]; GTF2H2C_2 (IntAct/BioGRID) [PMID 24981860, 28514442, 33961781]; GTF2H3 (IntAct/DIP/BioGRID) [PMID 19172752, 24981860, 26340423, 26496610, 27193682, 28514442 and 2 more].
GTF2H5 interacts with GTF2H4 (IntAct/DIP/BioGRID) [PMID 19172752, 24981860, 26340423, 26496610, 27193682, 28514442 and 3 more]; HARS2 (IntAct/BioGRID) [PMID 26496610]; INCA1 (IntAct/BioGRID) [PMID 32296183]; ITPR1 (IntAct/BioGRID) [PMID 26496610]; LMO7 (BioGRID) [PMID 33961781]; MED10 (IntAct) [PMID 33707221]; MED11 (IntAct) [PMID 33707221]; MED14 (IntAct) [PMID 33707221]; MED15 (IntAct) [PMID 33707221]; MED16 (IntAct) [PMID 33707221]; MED17 (IntAct) [PMID 33707221]; MED18 (IntAct) [PMID 33707221]; MED19 (IntAct) [PMID 33707221]; MED20 (IntAct) [PMID 33707221]; MED21 (IntAct) [PMID 33707221]; MED22 (IntAct) [PMID 33707221]; MED23 (IntAct) [PMID 33707221]; MED24 (IntAct) [PMID 33707221]; MED25 (IntAct) [PMID 33707221]; MED27 (IntAct) [PMID 33707221]; MED28 (IntAct) [PMID 33707221]; MED29 (IntAct) [PMID 33707221]; MED30 (IntAct) [PMID 33707221]; MED31 (IntAct) [PMID 33707221]; MED4 (IntAct) [PMID 33707221].
GTF2H5 interacts with MED6 (IntAct) [PMID 33707221]; MED7 (IntAct) [PMID 33707221]; MED8 (IntAct) [PMID 33707221]; MED9 (IntAct) [PMID 33707221]; MNAT1 (IntAct/BioGRID) [PMID 26340423, 26496610, 33707221]; NGRN (IntAct/BioGRID) [PMID 32296183]; NUP98 (IntAct/BioGRID) [PMID 26496610]; POLR2A (IntAct/DIP) [PMID 27193682, 33707221]; POLR2B (IntAct/DIP) [PMID 27193682, 33707221]; POLR2C (IntAct/DIP) [PMID 27193682, 33707221]; POLR2D (IntAct/DIP) [PMID 27193682, 33707221]; POLR2E (IntAct/DIP) [PMID 27193682, 33707221]; POLR2F (IntAct/DIP) [PMID 27193682, 33707221]; POLR2G (IntAct/DIP) [PMID 27193682, 33707221]; POLR2H (IntAct/DIP) [PMID 27193682, 33707221]; POLR2I (IntAct/DIP) [PMID 27193682, 33707221]; POLR2J (IntAct/DIP) [PMID 27193682, 33707221]; POLR2K (IntAct/DIP) [PMID 27193682, 33707221]; POLR2L (IntAct/DIP) [PMID 27193682, 33707221]; PPP1R2 (IntAct/BioGRID) [PMID 26496610]; RNF40 (IntAct/BioGRID) [PMID 26496610]; STAU1 (BioGRID) [PMID 36232890]; TBP (IntAct/DIP) [PMID 27193682, 33707221]; TCEA1 (IntAct/DIP) [PMID 27193682]; TJP2 (BioGRID) [PMID 35271311].
GTF2H5 interacts with UNK (BioGRID) [PMID 25737280].
GTF2H5 is affected by tetra-mu3-sulfido-tetrairon (IntAct) [PMID 14681455, 15220921, 22572993, 27193682, 33211877].
GTF2H5 is in a complex with CCNH (IntAct/CORUM) [PMID 8692842, 14681455, 15220921, 22572993, 27193682, 33211877]; CDK7 (IntAct/CORUM) [PMID 8692842, 14681455, 15220921, 22572993, 27193682, 33211877]; ERCC2 (IntAct/CORUM) [PMID 8692842, 14681455, 15220921, 22572993, 27193682, 33211877]; ERCC3 (IntAct/CORUM) [PMID 8692842, 14681455, 15220921, 22572993, 27193682, 33211877]; GTF2H1 (IntAct/CORUM) [PMID 8692842, 14681455, 15220921, 22572993, 27193682, 33211877]; GTF2H2 (IntAct/CORUM) [PMID 8692842, 14681455, 15220921, 22572993, 27193682, 33211877]; GTF2H3 (IntAct/CORUM) [PMID 8692842, 14681455, 15220921, 22572993, 27193682, 33211877]; GTF2H4 (IntAct/CORUM) [PMID 8692842, 14681455, 15220921, 22572993, 27193682, 33211877]; MNAT1 (IntAct/CORUM) [PMID 8692842, 14681455, 15220921, 22572993, 27193682, 33211877].